Disease: omodysplasia 1
Species: Rattus norvegicus
Database: Alliance of Genome Resources disease annotations
Description: An omodysplasia that is characterized by severe congenital micromelia with shortening and distal tapering of the humeri and femora to give a club-like appearance and that has material basis in homozygous or compound heterozygous mutation in the GPC6 gene on chromosome 13q32.
Identifier: DOID:0080844
Synonyms: Congenital Micromelic Dysplasia with Dislocation of Radius; GPC6-RELATED CONDITION; Micromelic dysplasia dislocation of radius; OMOD1; omodysplasia (Maroteaux); omodysplasia, autosomal recessive
Parent terms: is a autosomal recessive disease; is a omodysplasia
Evidence codes: IEA electronic annotation

Associated genes (1):
- Gpc6 (glypican 6): implicated via orthology, IEA based on GPC6 (Hsa)
